Organism: Danio rerio
Source: ZFIN single-gene phenotypes, by affected structure or process
Aspect: biological process

Genes whose perturbation gives this phenotype (3):
- tbp (TATA box binding protein): (disrupted) AB/TU + MO1-tbp ZDB-PUB-070820-19
- celf1 (cugbp, Elav-like family member 1): (disrupted) WT + MO1-celf1 + MO2-celf1 ZDB-PUB-120822-15
- dmrt2a (doublesex and mab-3 related transcription factor 2a): (disrupted) WT + MO3-dmrt2a ZDB-PUB-120822-15

Further genes annotated to more specific terms (3):
- eftud2 (elongation factor Tu GTP binding domain containing 2)
- upf1 (UPF1 RNA helicase and ATPase)
- hbs1l (HBS1 like translational GTPase)

Phenotype: mRNA catabolic process
The chemical reactions and pathways resulting in the breakdown of mRNA, messenger RNA, which is responsible for carrying the coded genetic 'message', transcribed from DNA, to sites of protein assembly at the ribosomes.
Identifier: GO:0006402
Synonyms: mRNA breakdown; mRNA catabolism; mRNA degradation
Parent terms: is a RNA catabolic process; is a negative regulation of gene expression; is a mRNA metabolic process
Child terms with annotated genes: nuclear-transcribed mRNA catabolic process (3)
